# Smooth muscle cell, Uterus, Cervical cancer

Organism: Homo sapiens
Source: CellMarker 2.0
Tissue: Uterus
Condition: Cervical cancer

Marker genes (3):
- SFRP4 (secreted frizzled related protein 4): experiment (PMID 33996252)
- ACTG2 (actin gamma 2, smooth muscle): experiment (PMID 33996252)
- PRLR (prolactin receptor): experiment (PMID 33996252)

Cell Ontology: CL:0000192
Papers: Single-cell transcriptomics reveals the landscape of intra-tumoral heterogeneity and transcriptional activities of ECs in CC. Molecular therapy. Nucleic acids 2021 (PMID 33996252)
